Organism: Homo sapiens
Source: GeneSigDB
Tissue: Pancreas
Study organism: Human
Platform: Custom cDNA Array
Source paper: PMID 14767473, Table31

Genes (154):
ITM2C, SDCBP, MORF4L2, AKR1C4, CAB39, AP3B1, PGLYRP1, RNPS1, RAB14, KRT8, SACM1L, ASH2L, JAK1, DCAF6, SYNGR2, GALE, PCBP1, PTMS, LARP1, ASCL1, RELA, AGFG1, ARHGEF12, ASCC2, AMPD2,
MYG1, WAS, MARK2, ARF4, SUMO3, PPT1, BAG5, EEF1D, SRR, HSP90B1, ATP6V1G1, FBL, AP1B1, MDH1, RALA, SLC4A4, TOR1A, FLII, ACADVL, PYGB, ABI1, FBXW11, GCA, CERS2, SPCS1,
TSPO, TTC1, DKC1, TGFBR2, RPL9, BIRC2, MARCKS, RBM15B, PTPA, SDCCAG8, ARPC5, CAV2, VCP, ANKHD1-EIF4EBP3, GOLGA4, DAPK1, STAU1, DSP, PLEKHG1, BAG1, PPP1R8, STK24, SLC11A2, UBE2I, IDH2,
PKM, MAN1B1, LEMD3, HNRNPA2B1, PPP1CC, ID2, SNX2, FAP, GLO1, RSL24D1, MRPL3, EEF1A1, MKNK2, PRKDC, GTF2A2, RPL14, SUZ12, VOPP1, ITGA2, ZNF559, PTBP3, UBQLN1, MMP19, DSTN, RAB27B,
ACTN4, CLTA, RNF7, UBOX5, YY1, TDG, GNG10, DEK, NAA20, ZNF467, CSE1L, RAD23B, RPS4X, CTBP2, ZBTB43, PRKRA, TAX1BP1, CAP1, SAP18, YKT6, HEXA, KIF2C, CYFIP1, MMP12, ACOT2,
ITGA6, ENOSF1, PICALM, TMEM14B, GNL3, ZNF282, BZW1, SHC2, HNRNPK, PUM2, IARS1, FGG, ALAS1, SH3BGRL, GRM8, CCS, ANPEP, ZNF207, HIKESHI, METTL9, TFR2, CAPZA1, TTC9C, ITPRID2, PLOD1,
DHDDS, CMTM6, TOP2B, ANAPC13

Signature: Pancreas_Nakamura04_168genes
Table 3. List of 168 candidate genes for liver metastasis
